microRNA set: MAGOH
Species: Homo sapiens
Database: miEAA, miRTarBase mature

microRNAs (1):
hsa-miR-615-3p
